# abnormal vitelline artery morphology

Organism: Mus musculus
Source: Mouse Genome Informatics, Mammalian Phenotype annotations of single-gene genotypes

any structural anomaly of the paired arteries that carry blood to the yolk sac from the dorsal aorta; the vitelline arteries give rise to the celiac artery, superior mesenteric artery, and inferior mesenteric artery in the adult

Genes whose perturbation gives this phenotype (2):
- Ptk2 (PTK2 protein tyrosine kinase 2): Ptk2<tm1Imeg>/Ptk2<tm1Imeg> PMID:7566154
- Ramp2 (receptor (calcitonin) activity modifying protein 2): Ramp2<tm1.1Tash>/Ramp2<tm1.1Tash> PMID:18097473

Identifier: MP:0010664
Synonyms: abnormal omphalomesenteric artery morphology
Parent terms: is a abnormal vitelline vasculature morphology; is a abnormal artery development
